Gene list: TG(18:1(9Z)/20:3n6/22:5(4Z,7Z,10Z,13Z,16Z))
Species: Homo sapiens
Database: Harmonizome dataset HMDB Metabolites of Enzymes
Link: http://www.hmdb.ca/metabolites/HMDB50073
Set type: metabolite
Association: protein-metabolite associations by manual literature curation
Measurement: association by literature curation

Genes (34):
APOA1, APOA4, APOA5, APOB, APOC3, APOE, CD36, CEL, CES1, CETP, CPT1A, CPT1B, CPT2, DGAT1, DGAT2, LIPA, LIPC, LIPE, LIPF, LIPG, LPL, MGLL, MOGAT1, MOGAT2, MOGAT3,
MTTP, P4HB, PLB1, PNLIP, PNLIPRP1, PNLIPRP2, PNPLA3, PNPLA4, SLC27A1
